# Middle East respiratory syndrome-related coronavirus nsp3 protein (gene: orf1ab)

Organism: Homo sapiens
Source: Enrichr library Virus-Host PPI P-HIPSTer 2020
Set type: human proteins that interact, or are predicted to interact, with a virus or viral protein
Resource: http://phipster.org/

Genes (42):
RAD23B, EPS15, HSP90AA1, SRC, STAT3, YWHAG, ESR1, PSMD4, TERF1, HGS, ATM, YWHAQ, CTNNB1, BRCA1, MYH9, YWHAE, SQSTM1, SUMO2, VCP, YWHAB, SUMO1, YWHAZ, ISG15, TERF2, STAT1,
ATXN3, SFN, TARS1, ARHGEF4, UBB, BAG3, UIMC1, FN1, UBD, YWHAH, GRB2, ITGA4, EZR, UBC, MSN, PAICS, UBA52
